BE-13
Homo sapiens, Harmonizome dataset Sanger Dependency Map Cancer Cell Line Proteomics

cell line derived from T-Lymphoblastic Leukemia Tumour (Cell Model Passports, SIDM01245)

Link: https://cellmodelpassports.sanger.ac.uk/passports/SIDM01245
Set type: cell line
Association: gene-cell line associations by differential expression of genes across cell lines
Measurement: protein expression by mass spectrometry

Higher abundance (100):
DCP1B STAT5A GTSF1 THYN1 SH2D1A TPM4 UGP2 BDH2 ESRP1 STAT3 RAP1GDS1 OIP5 TALDO1 NIBAN2 GLRX PEPD LEF1 RNASEH2C LSM6 ZNF219 MPP1 CAB39 PLA2G15 SUMO2 PCNA
NDUFAF1 RRM1 RNASEH2A SAAL1 STAT5B HAUS2 CCDC167 DDAH2 GATAD2A FIBP DDX31 XRCC5 AIP PPM1H APEH DEF6 SRPK2 GIMAP1 ADH5 NUDT1 PPP6C UBE2L6 SRRM1 NHERF1 PIP4K2A
VTN DNAJC9 DRAP1 UBE2A NUP50 ETV6 RBBP4 WASL OXNAD1 UFSP2 DHPS AMPD3 NUP43 RPA1 RER1 CALR EED LSM8 LSM2 SKIC8 GNG2 RHOG ARFGAP3 CYFIP1 ITM2A
ETS1 SLU7 MSI2 CASP3 RNASEH2B ADA RPIA USP11 RNF181 HAT1 USP15 PALS1 CMPK2 F5 ACBD7 PRR11 SYF2 MCM5 UBE2R2 LDHAL6B SMIM24 FKBP5 STMN1 ASF1A TMSB4X

Lower abundance (99):
ABCF3 ABT1 ACOT8 ACTN1 AFG3L2 AGPAT1 ANXA5 APOB ARFIP1 ARL8B BPHL BROX C12orf75 CCDC59 CLCC1 CLCN3 CMSS1 CORO1B CYC1 DARS2 DECR2 DNMT3A EI24 FAF2 FKBP15
FLOT1 FNDC3A FUBP3 GDE1 GFER GFM2 GNG5 GNL2 GPATCH3 GRPEL2 HERC2 INTS2 ITGA3 JAGN1 KDM1B KIAA0319L KIF18A MALT1 MBLAC2 MECR MMAB MRPL13 MRPL15 MRPL2 MRPL33
MRPL41 MRPL47 MRPS18A MRPS2 MRPS33 MRPS5 MTR NDUFA7 NDUFAF5 NDUFB5 NDUFS7 NDUFS8 NHSL3 NLRP1 NOP16 NRM NUCB1 PC PFN2 PHIP PIAS4 PKN2 PRKAR2A PRPF3 PRPF4
PVR PYGM QSOX2 RAI1 RAI14 RIOK2 RPL7L1 S100A10 SFT2D3 SURF6 TDRD5 TJP2 TRAP1 TSC22D1 TTK TXNRD2 UBP1 UQCRB UQCRC1 UQCRC2 UQCRH VPS33B XPNPEP3 ZNF229
